preplacodal ectoderm
Danio rerio, Alliance of Genome Resources curated wild-type expression

Non neural ectoderm that surrounds the presumptive neural plate and gives rise to neurogenic placodes.

Identifier: ZFA:0007013
Synonyms: panplacodal ectoderm
Parent terms: is a non neural ectoderm
Aspect: zebrafish anatomy

Genes expressed here (11):
- dlx3b (distal-less homeobox 3b): (Gastrula:75%-epiboly, RNA in situ) PMID:23078916; (Gastrula:Bud, RNA in situ) PMID:19418450; 9 more
- eya1 (EYA transcriptional coactivator and phosphatase 1): (Gastrula:Bud, RNA in situ) PMID:19418450; (Gastrula:Bud, RNA in situ) PMID:19111617; 1 more
- foxi1 (forkhead box i1): (Gastrula:75%-epiboly, RNA in situ) PMID:23078916
- gata3 (GATA binding protein 3): (Gastrula:75%-epiboly, RNA in situ) PMID:23078916
- pax6b (paired box 6b): (Segmentation:1-4 somites, RNA in situ) PMID:23906067; (Gastrula:Bud, RNA in situ) PMID:23906067
- pnocb (prepronociceptin b): (Gastrula:Bud, RNA in situ) PMID:23906067; (Segmentation:1-4 somites, RNA in situ) PMID:23906067
- six4b (SIX homeobox 4b): (Gastrula:Bud, RNA in situ) PMID:19111617; (Gastrula:Bud, RNA in situ) PMID:19007769; 2 more
- sp5a (Sp5 transcription factor a): (Gastrula:Bud, RNA in situ) PMID:36244503
- sp5l (Sp5 transcription factor-like): (Gastrula:Bud, RNA in situ) PMID:36244503
- tfap2a (transcription factor AP-2 alpha): (Gastrula:75%-epiboly, RNA in situ) PMID:23078916
- tfap2c (transcription factor AP-2 gamma (activating enhancer binding protein 2 gamma)): (Gastrula:75%-epiboly, RNA in situ) PMID:23078916
